neuromedin U receptor binding
Rattus norvegicus, Gene Ontology annotations

Binding to one or more specific sites on a neuromedin U receptor.

Identifier: GO:0042922
Parent terms: is a neuropeptide receptor binding
Child terms with annotated genes: type 1 neuromedin U receptor binding (1); type 2 neuromedin U receptor binding (1)
Aspect: molecular function
Evidence codes: IBA biological aspect of ancestor; IDA direct assay; IEA electronic annotation

Genes annotated directly (1):
- Nmu (neuromedin U): enables, IDA PMID:15635449; IEA; IBA
